# arrhythmogenic right ventricular dysplasia 11

Organism: Homo sapiens
Source: Rat Genome Database disease ontology annotations
Evidence codes: EXP inferred from experiment; IAGP association of genotype and phenotype

An arrhythmogenic right ventricular dysplasia that has material basis in heterozygous mutation in the desmocollin-2 gene (DSC2) on chromosome 18q.

Genes annotated directly (1):
- DSC2 (desmocollin 2): EXP from CTD; IAGP from ClinVar; IAGP from OMIM; 23 more

Identifier: DOID:0110082
Synonyms: ARRHYTHMOGENIC RIGHT VENTRICULAR CARDIOMYOPATHY, TYPE 11; ARVC11; ARVD11; familial arrhythmogenic right ventricular dysplasia 11; familial arrhythmogenic right ventricular dysplasia 11, and mild palmoplantar keratoderma with or without woolly hair; familial arrhythmogenic right ventricular dysplasia 11, with mild palmoplantar keratoderma and woolly hair
Parent terms: is a arrhythmogenic right ventricular cardiomyopathy
